Ehlers-Danlos syndrome, arthrochalasia type, 2
Homo sapiens, GenCC gene-disease validity submissions

Identifier: MONDO:0040501

Genes (1):
- COL1A2 (collagen type I alpha 2 chain): strong (autosomal dominant, Genomics England PanelApp); definitive (autosomal dominant, Illumina) PMID:1577745 PMID:2777808; strong (autosomal dominant, Labcorp Genetics (formerly Invitae)) PMID:9295084 PMID:18409203
